Gene set: Coronary Occlusion
Species: Homo sapiens
Database: Enrichr library DisGeNET
Set type: genes associated with a disease
Resource: https://www.disgenet.org

Genes (13):
TOR2A, TNF, EPO, CD14, LPA, IFNG, IGF1, MIR2909, BCL2, CCL2, NR1H3, IL6, VEGFA
